Organism: Homo sapiens
Source: Harmonizome dataset COSMIC Cell Line Gene CNV Profiles
Set type: cell line
Association: gene-cell line associations by copy number variation of gene across cell lines
Measurement: copy number variation by microarray

High copy number (240):
TMCO5A, LOC145845, LINC02915, ATOSA, MIR1266, CSNK1A1P1, SPRED1, TSLIG3B, MYO5A, MEIS2, CDIN1, RASGRP1, KRT20, KRT23, KRTAP3-3, KRTAP4-11, KRT40, KRTAP4-7, KRT12, KRTAP4-8, KRTAP4-9, C17orf78, KRTAP3-2, KRTAP1-1, KRT39,
KRTAP2-1, KRTAP1-5, KRTAP1-3, KRTAP3-1, KRTAP1-4, KRTAP4-6, KRTAP4-5, KRTAP4-12, TADA2A, KRTAP9-1, KRT38, KRTAP4-1, KRTAP4-3, KRTAP4-2, KRTAP4-4, KRT31, KRT37, ACACA, LOC100505782, PRR11, PLIN2, GDPD1, SCARNA8, KRTAP16-1, IGFBP4,
KRT33A, SMARCE1, TOP2A, KRT10, GJD3, RRAGA, KRTAP17-1, KRT10-AS1, MIR4729, KRTAP29-1, KRTAP9-8, KRT222, TNS4, MIR301A, YPEL2, HAUS6, KRTAP9-2, DUSP14, KRT34, MIR454, KRT28, SMG8, KRT27, KRT24, KRTAP9-9,
COX11, KRTAP9-4, KRTAP9-3, KRT26, KRT25, SYNRG, RPS6, KRTAP9-7, STXBP4, DDX52, SKA2, HNF1B, CCR7, DENND4C, DHX40, PTRH2, TUBD1, TTC39B, MIR21, SNAPC3, CYB561, CLTC, TRIM37, LOC440434, TBC1D3,
KIF2B, MRPL45, TLK2, PPM1E, CA4, SOCS7, LOC653653, EFCAB3, TEX14, RAD51C, RNFT1, RPS6KB1, LINC02089, TBC1D3P2, MRC2, METTL2A, RARA, MIR4737, TBC1D3P1-DHX40P1, INTS2, CDC6, MARCHF10, HEATR6, GPR179, LASP1NB,
LINC02875, MLLT6, TANC2, MIR4734, EPOP, MED13, SPMAP1, SRCIN1, LASP1, TBX2, SNORA21, TBX4, NACA2, RPL23, MIR4727, MIR4726, ARHGAP23, MSL1, PIP4K2B, FBXO47, CWC25, WIPF2, CISD3, PCGF2, LRRC37A11P,
PSMB3, RAPGEFL1, PPM1D, CASC3, BRIP1, APPBP2, LOC100131347, CHCT1, BCAS3, ARL5C, USP32, NR1D1, PLXDC1, STAC2, CACNB1, RPL19, THRA, MED1, CSF3, MED24, PSMD3, FBXL20, SNORD124, LRRC3C, GSDMA,
ORMDL3, GSDMB, CDK12, ZPBP2, NEUROD2, PPP1R1B, STARD3, PNMT, TCAP, ERBB2, PGAP3, MIR4728, MIEN1, GRB7, IKZF3, TMOD3, TMOD2, MIR4288, LYSMD2, CERNA1, PNOC, LEO1, BCL2L10, EXTL3, GNB5,
MYO5C, MAPK6, FZD3, ARPP19, FBXO16, ZNF395, SCG3, ZDHHC2, FGF20, MICU3, KRTAP2-4, KRTAP2-3, KRTAP2-2, KRTAP9-6, SAXO1, TOM1L1, KRT33B, SLC24A2, SH3GL2, ADAMTSL1, MIR3152, ACER2, LINC03041, PSIP1, LOC389705,
VMP1, FREM1, CER1, BNC2, CNTLN, CCDC171, MIR548W, PTPRD, NFIB, LINC00583, ZDHHC21, LURAP1L, TYRP1, MPDZ, SCARNA20

Low copy number (12):
- GOLGA8T (golgin A8 family member T)
- ULK4P3 (ULK4 pseudogene 3)
- ULK4P1 (ULK4 pseudogene 1)
- CHRFAM7A (CHRNA7 (exons 5-10) and FAM7A (exons A-E) fusion)
- LINC02249 (long independently transcribed non-coding RNA 2249)
- ZNF254 (zinc finger protein 254)
- ZNF705B (zinc finger protein 705B)
- DEFB106A (defensin beta 106A)
- SPAG11B (sperm associated antigen 11B)
- DEFB4B (defensin beta 4B)
- DEFB104B (defensin beta 104B)
- DEFB103A (defensin beta 103A)

Gene list: OVCA420
Human epithelial ovarian cancer cell line. (BRENDA Tissue and Enzyme Source Ontology, BTO_0002563)
